Transcription factor: ZNF789 (zinc finger protein 789)
Species: Homo sapiens
Database: ChEA3 tissue library, fibroblast
Content: genes co-expressed with the factor in samples of this tissue

Co-expressed genes (300):
RPS6KA5, ACOT11, NIBAN3, IKZF3, FAM227A, KCNB1, RP11-307A17.2, ZNF793, SPN, MPV17L, PRR19, FAM221A, C2orf81, KLRD1, ZC3H12D, RP5-1000K24.2, CCDC122, HERC2P9, CA5A, GYG2P1, HINFP, CLEC7A, ZNF445, AC004813.1, ARHGEF39,
PRRG4, MYLK3, SERPINA10, AGO3, CCDC125, ATP1A4, ZNF674, INTU, LRRC57, WHAMMP3, OPRD1, CDC20B, CTC-281F24.3, AC016712.1, HELB, TCF23, ZNF431, PCDHA4, RP11-153M7.3, ABHD1, RRN3P1, RASSF6, GOSR1, HERC2P5, KCNG4,
TSLIG3C, TRIM52, EYS, CCDC30, FRRS1L, CYSLTR1, HERC2P8, SH2D3A, TERB1, PLIN5, ETF1P2, WDPCP, C15orf40, AC110926.4, SPATA6L, LINC03042, EPB41L4A, FAM153B, FAM228B, CYP1A2, SLFN12L, ZNF665, YWHAQP5, ZNF843, DCDC1,
LPO, CARD14, ZNF562, PDE6A, C4BPB, C12orf76, NOPCHAP1, MBD5, DNAAF1, POLR2J3, L2HGDH, RP11-270M14.1, LILRA2, TMEM212, ATP10B, MDM4, CNKSR3, RP1L1, ZCCHC8, ARHGAP15, NOS1, VAV1, HAMP, CATSPERG, PADI4,
ZNF785, TRIM73, ORC6, RP11-586D19.1, AC009060.1, TMEM192, SACK1F, ZNF713, ZNF587, PIGR, ZNF506, ZNF169, TRIM13, CFAP97D1, ODF2L, ADAMTSL3, DMAC2L, EFCAB3, MSH5, MCF2L2, XKR9, MAST1, ZNF283, RNF125, MANSC1,
ANKLE1, NAIP, CHRNA7, APOBEC3A, ZNF556, SLC26A8, COL28A1, ACAP1, FSIP2, ONECUT3, LINC02210, FCAR, SMPD3, AC009967.3, HCAR1, TYW5, POU2AF1, FRMPD1, SLC14A2, SV2C, SCAND2P, AARD, RP11-644F5.10, SYTL1, RP11-583F2.1,
MRPS17P1, NLRP12, ERVW-1, CFAP69, CEACAM22P, CR1, STMND1, NOS2P3, PLEKHM1P1, MTO1, TMEM182, NCMAP, YAF2, TNFRSF9, FAM47E, AC002543.2, MORC4, METTL2B, CIMIP5, ZNF670-ZNF695, C4orf36, ZNF383, TMEM105, TMC7, ATP6V0A2,
KIR3DX1, CTCFL, RP11-382D8.5, SFT2D2, VMP1, ODCP, VSIG1, LDHAL6CP, SREK1, ABCA13, PCDH11Y, IGSF6, NRDE2, FRK, CLN5, CFLAR, ZBTB8B, PLEKHD1, SHE, PARP15, AGXT, WHAMM, SPRYD4, KIAA1328, ADGRG2,
ASTN2, PRSS27, MIPOL1, CHD2, PSPN, WHAMMP2, SFXN2, STAP2, ZBTB3, CRX, GGT6, KYNU, ATP6V0D2, NMNAT1, GLIPR1L2, ATP9B, ZFP14, INPP5B, ZNF8, DUOX1, AC156455.2, SPACA6, CFAP54, CLEC3A, CHST6,
ZNF844, ARL11, RP11-566K19.12, FAM241A, ZC3H11D, PGM5P2, ACBD7, TMEM78, FBXW12, METTL21A, WDR73, HRH4, ZNF347, SMAD2, RNFT2, GK5, SULT1B1, ASB3, LRCH3, SGK3, GNG4, RP11-209M4.1, PKD1L2, FBXW10, RBM28,
SLC60A2, ZNF7, BDH1, GVQW1, NOTCH4, RP11-809N15.3, CFAP221, MEFV, GEMIN6, LRIG2, HTN1, CA6, GADL1, BNIP3P28, TCAF2, CCL22, SLC52A1, GNRHR2, OPHN1, LRTOMT, TMEM145, ANKRD36BP2, TMEM266, ZNF37BP, CTD-2542C24.2,
IRGQ, GIMAP2, KPNA5, ART3, SLC51A, L3MBTL1, ZNF519, PTPN3, RP11-646I6.3, CLN3, ELOCP33, SLC35E3, TIGD1, FTO, IAPP, GSDMA, ZDHHC8BP, ORC4, IYD, ZMYM6, SEC14L4, ZNF486, REL, CTB-134H23.3, RP11-339B9.1
